Organism: Homo sapiens
Source: TFLink, small- and large-scale evidence (part 3 of 3)

Targets, continued:
RNF217, MTREX, MRPS2, TIMM17B, ARHGAP11B, BTK, SNRNP48, TBX6, RAF1, RPS14, MMAB, ZNF264, NTAN1, NDRG2, PPFIA3, SLC37A1, TRIP10, TOR1A, JAG2, ZNF572, OLA1, FLYWCH2, CXorf58, MOB1B, ATAT1,
TOE1, TMEM45A, SNAPC3, MYL12A, CHMP4B, WDR93, UPP1, AP1M1, KHDC1, VPS25, OSBPL9, TP53RK, DDB1, NOSIP, RNF145, CEP89, AFF1, RIPK2, FAM111A, EMP1, RNF207, MORF4L2, SEMA7A, HAP1, B4GALT3,
KDM5B, C1orf52, HOOK3, H2BC17, VPS45, SPTSSB, CHPF2, RNF43, LSM1, RGS2, ZNF596, SERPINB2, BRF1, XPO1, METTL23, NOL3, RXYLT1, USP22, BUD13, CC2D2B, PMPCB, EXOC7, TMEM184C, CREB5, C8orf82,
CMC1, TARBP1, RPS6KA4, CROT, DTD2, TMEM254, DENND2B, RTRAF, ARPC1B, WDR36, CNN3, SLC25A5, PEX13, OSTF1, MISFA, ARHGEF37, ARHGEF10, OGDH, PNMA8A, CHRNA5, VASP, MCM5, TMEM39A, C17orf75, ORC3,
TMCC1, SCMH1, PAFAH1B3, S100A10, SS18L2, DPH7, COL17A1, PSMD13, AGAP3, COPE, EXTL3, VPS37A, ADAMTSL4, GOLPH3L, IRAK3, BCS1L, THUMPD1, TMED1, FBXO27, RFX3, KDM7A, AP1M2, MOSPD1, ATXN7, YWHAZ,
FAHD1, FAM110A, APPL2, FAM117A, MED24, MRPL54, SRSF7, SDF2L1, ZNF2, RMI1, TUSC3, COQ2, COX14, KLHL27, TET3, FAM204A, N4BP2, ZDHHC12, AZI2, DKKL1, ARL8B, MBD4, PPRC1, RPS3, DHTKD1,
GPBP1, LXN, PLAC8, FOXC1, SLC25A43, GIGYF2, ARL4A, UBFD1, ASH2L, FANCD2, SDCBP, MALT1, PLPP5, RARB, NDUFV1, RNF25, MAIP1, TMEM230, NAE1, PARP4, SDAD1, ATXN2, WFS1, RABGGTA, CDK11A,
SLC20A2, PICALM, SLC22A5, GJA1, UFSP2, ACP1, GPATCH11, CLCF1, CD59, MRPL38, ACAT2, PDCL3, OSBPL8, SINHCAF, FBXL9P, SMNDC1, PPFIA4, PEBP4, SRSF9, FGFR2, NAPEPLD, IRAG2, EIF4EBP1, CAMK2D, ERMP1,
TENM4, ZCCHC10, SOX7, DCLRE1A, PECR, GAR1, SSNA1, MRPS14, UQCC6, TRIB1, FBXL6, UEVLD, FBXO39, MTHFD1L, SNRPF, GNE, PHF14, ZNF326, NIPA2, CAMSAP2, BABAM2, TMEM167A, AKAP17A, SLC19A2, ASCC2,
NEMP2, DRAP1, RHBDD2, CIZ1, SLC30A9, ZNF426, NAXE, IFT70A, UPP2, FTL, MAST4, CDH24, SNX7, EFEMP2, RUNDC1, MAP1LC3B, RFX7, DNAH2, SLC2A9, TMEM161B, AMPD2, PRICKLE4, AP3B2, ALDH7A1, FOXG1,
EGLN2, CTH, LRR1, MAPKBP1, GNA12, ERVK3-1, TAF13, NT5E, RERE, ZNF440, ZNF92, KIF15, IQCC, TMEM141, PDLIM5, RPL17-C18orf32, C5orf24, AHCTF1, ACTL6A, LPCAT4, SETDB1, FICD, ELMO3, CKAP5, POLR2B,
EVA1A, ZNF362, RAB11A, USP45, NBAS, BBS2, ANKEF1, BBIP1, TTI2, PLPBP, NDST1, TMEM260, IER5L, SNX3, SAMD13, LYSMD4, DNAAF5, SDCCAG8, FUNDC1, ZNF773, SERPINI1, CFAP57, SLC39A8, TGFBR3L, POLR1B,
LRRC49, GTF2E1, MESD, MYO19, EEIG1, FRK, NIN, SPATA17, DCLRE1C, PACRG, CLTC, FOXM1, CARD10, TGDS, PPP2R5E, TANGO2, RIC8A, CALD1, BCL7C, LSM6, PXYLP1, SMYD5, CEBPZOS, FSCN1, ZNF23,
BBLN, GNAQ, PURB, BACE1, TSKU, AIMP1, BFAR, ZNF8, BTBD10, SPRYD3, PPP1CB, TLCD5, TRIO, SETD7, NME7, STK11, CDHR3, C3orf38, ANAPC1, MTHFS, RO60, PAFAH2, SLC29A3, GDF5, PEDS1,
AKNAD1, MAU2, HIPK1, STRN, ATF2, PTPRE, ALDH9A1, AGL, CORO1A, NFKBIA, B3GALNT1, CHRNB1, CT62, GRK5, MRPS25, EMSY, UQCC5, NUDT5, IVNS1ABP, SLC60A2, KCNAB2, PARK7, PTK6, PPWD1, RBFOX2,
PHLDA3, INO80D, LTBP4, IPO11, PSMF1, SESN1, GTF3C5, LCOR, C9orf78, MAP2K4, ZNF493, TXNRD3, FBXO43, TMA7, FIG4, CALU, BMI1, RMC1, PPIE, SARS2, KDM3A, TLE4, PTPN12, EIF5B, TMTC4,
ERCC4, ZNF334, AIDA, TCAIM, LRIF1, PIP4P1, ZNF790, STXBP1, FAM161A, GGH, PAGR1, ZFYVE16, RAB37, VDR, ZMYND19, PRSS27, SFT2D3, RPL8, PTPN11, MACROD1, SLC25A40, PGAM1, LPXN, BLZF1, RBM15B,
LRRFIP2, ZNF226, MRPS5, CDC42SE2, SNN, BAP18, NUDT13, ZNF354C, FBXO42, MEX3A, CEP70, BPNT2, RHOG, PYGB, PSME4, EARS2, CASTOR1, VPS13D, YWHAE, LTBP1, PLK3, CDH3, RFESD, AGBL3, TIMP3,
NSD1, PPM1M, RAB11FIP2, MIDEAS, ENC1, B9D1, NLK, SRSF11, ECSIT, PLCG1, LRRC45, SLC7A6, DOLK, CPQ, KANK2, MAP2K7, WDR20, SREBF1, BET1, ULK3, ADISSP, GLRX, DHRS4L2, COMMD5, FAM168B,
LIPT1, ZNF281, HSD17B11, ARPC5, EGLN3, RP9, NDE1, ADAM11, DOCK1, NDOR1, MICAL1, MCAM, KATNBL1, PPP1R14B, SRSF6, BBS9, RTL10, TMEM67, DPCD, NAGLU, PSMD12, SCARA3, RXRB, GSPT1, SLC25A35,
ZNF551, KIF2A, ESR2, PANK3, ARK2N, PYM1, ESCO1, SCAF11, ATM, CDK13, MTHFR, TRIM4, PRDX6, RNF8, NGDN, CWC22, MORC2, CYB5R5, CCDC93, MON1B, MXD4, TPBG, ENGASE, ARID3A, NAA35,
TCEANC2, RMND1, MPP3, PHF3, THUMPD2, SLC39A6, RPL4, CHST6, GSTCD, BTBD3, INTS5, UBXN4, UNC119, ZNF141, ZCCHC8, GGA2, UCHL5, CFL1, DNAJA2, ABCA5, RSRC1, PUM2, ZNF444, F2R, GPX4,
ZDHHC17, IL11, RUMY1, TMEM121, FAU, ATP6V1C1, NT5C, BEX3, ATP7B, GALK2, ZNF616, CTNNBL1, ZNF706, CDC16, ZNF235, RBBP7, FBXW5, ANKRD23, ZNF547, FBXO25, MAP3K3, XRCC6, CUTC, CENPU, MRRF,
ATP6V0C, TIGD7, FAF1, LYRM7, RPS16, PROCR, AKAP7, POFUT4, DNM2, H3C1, TMEM200B, TIMM13, DSC3, PPP5D1P, TLX3, RARS2, SKP2, NOP9, C7orf25, SF1, NAIF1, ERRFI1, COQ4, NEIL3, ATAD3C,
XXYLT1, CDC123, ZNF446, C22orf46P, ANO6, PRKAR2A, PTK7, POLE2, TIFA, POLR3G, TK1, SPATA1, POLDIP3, SH3BGR, ATIC, PRRC2A, PTP4A3, CBX7, SCNN1A, NCOA4, CNTLN, PSRC1, GLB1L, MPDU1, KRCC1,
AGO3, ZNF248, PANK4, ATP13A3, IL20RB, PPFIBP1, PIDD1, ATRX, GK5, LYPD3, DCLRE1B, HBS1L, RPL12, SNW1, SYNE1, TMEM138, B4GALT4, TAS1R1, GSS, STARD5, EFCAB13, DBI, NEURL4, IL5RA, SARNP,
ADSS1, VDAC3, ZNF212, UQCRC1, HSPA8, LIG4, SMAD4, NAB1, DNAJB12, RNASEH2B, SRSF8, TRAPPC14, RDH11, DEAF1, RCBTB2, SNX16, NDUFB10, ABTB1, PIGN, ABCD4, DESI2, DPP3, B3GNT5, C19orf73, CNOT12,
PDLIM1, REXO1, CBLL1, TMED4, VSIR, HECTD2, TPGS2, NIT1, JAG1, EML6, GTF3C3, UBE2J1, RBBP9, MICU1, GNL2, ATP6V0A2, UBA3, KDM8, CD9, HEMK2, WDR89, PIK3CA, RIN1, ZNF774, WBP11,
PSMG1, ZBED4, C15orf61, UBE2W, MAF, ZMIZ1, NELFE, SETD4, ZNG1E, SELENOT, TTC9C, WNT2B, BOLA1, TMTC2, AHCYL1, ZNF57, FANCA, PTPN2, LRP3, CORO1C, CBFB, ASDURF, TMEM154, MAPK8, POP7,
SMARCD3, WDR83OS, UBA52, CCDC57, FAIM, LAMTOR4, ISCA1, ZNF701, VWA8, MRPL17, PROSER3, COX10, BFSP1, ADM, UNC119B, HNRNPA0, APEX2, TRIM33, IL6ST, BACE2, PHTF2, EPC2, CRLF3, GLG1, C2orf76,
ZNF555, RIMS2, SEPSECS, ID2, JKAMP, TTC39A, GPAT3, SLC25A22, EPN3, NUFIP2, NIPA1, GOLM2, TBC1D10A, CCL28, PRKRA, RUMY4, POM121C, PBX3, ZNF107, INTS1, MBTPS2, TGIF2, BAMBI, DDX19A, DCP2,
ARL13B, ERO1A, GOLGA5, SLC15A4, NFATC4, GAPVD1, RAPH1, DCBLD1, COMMD1, TMBIM1, PTDSS1, G6PD, ZNF253, DENND4C, SPRY2, IK, GPN3, XRCC1, ZNF487, HECTD4, ADAM15, MIMS1, RNF215, PWP1, TBP,
UBE2E1, SERPINE1, RPL17, STX12, ATG12, ELOF1, CSTF1, CYB561D1, H2AC6, CTNNA1, FAM185A, KIF1B, HSPA4, ZNF83, GANAB, EEF1E1-BLOC1S5, RALA, RBMX, ZNF425, ATR, ECE2, ZBTB26, HGH1, RBM6, RCAN1,
UGT1A6, ERCC8, BRPF3, CCDC18, NT5DC3, ZNF140, LIN7C, TTLL3, DUS1L, MYO10, NEDD8-MDP1, BKGD, WIPI2, SLC2A6, PRKACA, ZNF497, PIGO, MTFMT, SIRAL1, BAZ2A, MAP3K5, LCE3E, OMA1, MCCC2, WDR73,
CHST15, NAPRT, RMP64, CNBP, PTPRM, AXIN1, TGFB1I1, PYGO2, SHC1, IFT70B, DYNC1LI1, ATP6V1G2, MALL, PSMG2, SLC35D1, ZNF10, HUWE1, QTMAN, NOXA1, HGSNAT, SAE1, RWDD3, MRPS33, PREPL, ZNF135,
CATSPERE, ZNF177, MBD3L1, B3GAT3, BRI3, GPR107, KLF14, PNKD, MTSS1, XRCC3, ARHGEF18, UBR5, KIAA1143, WDR5B, MBTPS1, ZNF625, SERPINE2, VSTM5, CNDP2, PHF7, CWF19L2, KAT2B, CIBAR1, ZFP91-CNTF, EXO5,
DENR, GRN, PDP2, SDR42E1, HSPBP1, KMT2B, TBX2, PRKAB1, INO80B-WBP1, POFUT3, YRDC, TRAP1, MRPL44, ZNF556, ACTB, ATL3, DTYMK, ZFAND6, PSMG3, CAPN15, METAP1D, CAV1, RPUSD3, RBAK, RBM14,
PTGR3, DRC8, USP4, AP2S1, NDUFAF2, TTC7A, ITFG1, TOM1L2, MEIG1, LETMD1, EIF3K, LAMTOR3, HAUS5, HNRNPLL, ZNF518A, SEPTIN2, LRRC8B, GOLGA2, CTDSPL2, TJP2, OFD1, APCDD1L, PDCD7, COG8, PSMD9,
NOA1, SYVN1, METTL15, PNKP, H2BC21, DNAJA3, TRAJ7, WBP2, SMAD5, PKM, RASGEF1A, AKAP9, VGLL4, ACADSB, FGD4, GADD45GIP1, KCNG1, ATP5MF-PTCD1, KATNA1, ETFRF1, MMACHC, RAPGEF3, NUMB, LTV1, ZNF584,
PIERCE1, UPF1, HSBP1L1, TOP3B, ATP5MC1, CAMLG, BMF, DNTTIP1, CCNDBP1, EME1, DCK, PIGV, SPRED2, DCTN5, MRPL32, INTS6, NOTCH2, LYPLA2, TRMT13, KHK, NHLRC1, NECAB3, RANBP1, TSR1, EMILIN2,
STRN3, PSMC2, LSS, PTS, ORAI3, OSBPL7, DSE, LSM4, TAF1B, MCM2, HOMER1, TOMM22, DCAF16, SLC25A44, ZNF236, NLE1, ZNF559, PSMD14, ANAPC13, STX8, EPN1, FYCO1, MFSD8, CAP1, TACO1,
RABL3, PRRC1, KMT2A, TMEM54, FST, PPM1B, TM7SF2, TFPI2, CCDC171, CDS1, HDAC7, GET4, GNAI2, PEX16, PTRH1, VARS1, PRXL2C, ATP5PO, PA2G4, RPUSD4, CASP1, AZIN2, SAMD15, LPP, LBHD1,
USP34, ATXN1L, ASCC3, DAB1, TTBK2, POLQ, ADORA2A, KIF1C, DDX55, LIPG, CREM, PNPT1, RB1CC1, GJB4, ANKHD1, BDH1, ITPRID2, H2BC26, LINS1, SPPL2B, ZC2HC1A, CDK8, LASP1, FXYD3, UBE3D,
SWI5, FGFR4, CIB2, TRIB3, PSEN2, CGGBP1, WDR81, CLIC4, ATP7A, TIMM29, ODR4, CHST11, MRPL42, XBP1, STAT5A, EVA1C, BAX, SPTBN4, PLXNB2, TMEM38B, ATP6V1E2, CLN6, VWDE, DCAKD, ZBTB35,
SH3RF2, ACER2, VPS13C, IBTK, L3HYPDH, BANF1, GPX8, TAF6L, PGF, ZBED6, KAT8, TMEM268, NELFA, TK2, TRMO, AAMP, ENSA, CDCA2, QPCTL, FBLN7, RAN, MMP14, AMMECR1, LAD1, SLC2A13,
POLB, PLA2G12A, ARF6, PAFAH1B1, EXOSC4, SH2D2A, RPGRIP1L, SMG9, PKD1, TFEB, GALM, NAXD, TRIM23, TMEM120A, HAPSTR1, CHCHD3, IQANK1, SLFN11, SRPRB, POMGNT1, ACADS, AK6, CFAP210, VSIG8, ZNF566,
MAP2K3, GLA, MTG1, TATDN3, ITGB3BP, RBM5, MTERF1, AKR7A2, ELK4, CDC34, IRF7, DRG1, PLS1, RPS6KB2, MRPL19, NDUFAF3, ZBTB45, TRAPPC8, TPCN2, ARHGAP17, PRPF38B, RPL31, PHRF1, CFAP418, DDX3Y,
DUSP4, ZNF843, ETV2, PHETA1, OSR2, POLR2D, SFN, STEAP3, ZNF717, BCL11A, ANXA9, IKZF2, CASP8, PCM1, XPO6, NOP2, SMAP2, MOB4, VIRMA, AHDC1, MAP3K8, NUP54, TATDN1, CHP1, POLA2,
GFM1, NT5C3B, ANKIB1, CHMP5, IRF2BP2, FAM216A, TRAPPC2L, ACO2, SLC38A12, QSOX1, EIF2D, GNMT, STXBP3, FAAP20, STMN3, RUNX1, SETBP1, KLHDC3, PIGU, SLC29A2, AAGAB, NOL9, ACAP2, RRN3, PAWR,
AMIGO2, ZNF860, ATP13A2, DYRK3, CIAO1, ZNF786, TOMM40L, CARD19, CLHC1, PELI1, FERMT2, EEFSEC, EIF2S2, MICU2, RBM47, DLG1, PLAGL2, FSD1L, GMFB, CLINT1, KIF18B, ABL2, EMP2, UBA2, SEMA6A,
DYNLT1, RPL18, TEX10, ACAA1, CES4A, PINX1, NCAPG, GARNL3, MCMDC2, PAK6, KLHDC4, CISH, H2BC9, DNAJA1, BSN, MFN2, THTPA, ITGAM, CENPS-CORT, F11R, WRNIP1, CBL, ASCC1, EFNB1, ALDH18A1,
DUSP2, RPL22L1, EXOSC3, ANKRD13D, TSPAN3, MMUT, PRDM4, TNRC18, ANKS1A, VKORC1L1, RAB3GAP2, SNRPD2, CCN2, RPS3A, CLCN2, ZNF76, GCLC, RAD54L, PYCR1, TAF15, NDUFB2, TFDP1, IGF1R, CCNK, ELF3,
SFTPD, IVD, PIGZ, APBB3, LRP12, TINF2, ZNF511-PRAP1, TMEM128, SBDS, RNASEH2A, TBC1D8B, CCND1, LUZP1, SUPT16H, ZNFX1, ZNG1C, KCTD16, ALMS1, SRP14, TTC1, CCZ1, CSRNP2, NFRKB, PTPRN, TMEM106A,
HYPK, CRIPAK, PTK2B, ZDHHC13, GPRC5C, MCUB, E2F4, PMM1, NEK7, EFHC1, SH2B2, GPCPD1, FPGS, MACROH2A1, SPAG1, PTPN1, SLC9A1, COG6, TENT5A, EHD4, DDX39B, ZBTB33, NIBAN2, GSN, MBOAT7,
MUL1, MED11, SPHK2, MPZL3, TICAM1, ATP6V1F, PIGF, BIVM, CEBPZ, ATP11B, DUSP11, VPS35L, DHX8, PPARD, SLC2A1, SEM1, SAT1, SMAP1, YPEL5, TMUB1, ATP6V0B, AAK1, HP1BP3, JDP2, VPS33B,
SPECC1, VPS33A, LOXL1, FER1L5, RITA1, ICAM5, NEK4, RPL7, SEMA4C, FAM120A, TCF12, ZNF670, KHDC4, CLSTN1, DDX23, PPP1R3D, ACSL3, NANS, PTGFRN, HSPB9, OSER1, CITED2, SAP18, ADAM28, HMGB2,
RPE, EFNA4, CNBD2, DNAJC7, KRR1, MAEA, FOXJ3, PCNT, FLCN, POLN, ZNF75A, NDRG1, SPAG8, AFF4, IL1B, BPHL, DHX15, CDK10, JAK3, CANX, GRIPAP1, ENTPD7, U2AF1L4, TMED3, CCDC80,
PLCB2, SLC35D2, POLR2A, HINT2, PNMT, INTS11, EXOSC2, SNX17, CAP2, BLOC1S6, CACYBP, SLC48A1, EIF5, BORCS5, NR3C2, FCHSD2, TAP2, TXNDC9, STAT5B, HMGA2, ENPP3, TTC17, TAOK3, JAGN1, SPCS3,
PSMB8, LARP7, HIVEP1, ARL4D, HSF1, FAM135A, SLC44A2, VRK3, IFI30, SMARCA2, RPL7A, CELF1, TAF2, LIN37, GTPBP4, SLC9A5, AP2B1, NFX1, G6PC3, SMYD4, CNNM3, HSD17B10, MYSM1, CDK5RAP1, TZMP1,
PLEKHG5, PEX11B, DCAF15, SMARCD2, HNRNPC, CYP46A1, TWF2, MARVELD1, SIGMAR1, EXOSC1, SCYL2, KDM4C, RPS5, PPM1N, MACC1, NAA38, CHCT1, PI4K2A, PLEC, NDUFB6, GON7, DDA1, RSPH3, PDCD11, PARP1,
FEM1A, IGF2BP3, COL4A1, NAB2, COL16A1, SFPQ, SERAC1, RPL14, ZNF580, IRX5, RWDD2B, CDKN1A, TBCEL, H2AC4, ALKBH8, IL22RA1, CEP162, RPS27, CHMP7, UBE3A, PSCA, FBXO31, PEX3, GTF2H1, HSPD1,
TSPYL4, TMCC3, HS6ST1, ARL6IP4, ATF4, RGS5, ACKR2, SPEF2, HDAC2, IQCK, IL20RA, RRBP1, CNOT6L, PRDX1, TCIRG1, DMGDH, AGPAT5, ZBTB41, CSNK1G3, RPL38, CTSV, NUP107, ZNF221, HACE1, ZCCHC7,
FANCC, PSEN1, ZSCAN22, TRAPPC12, TRMT112, GABPB2, ZNF345, AKR1C3, SLMAP, PLEKHG1, KLHL24, TBL1X, ATG7, ACSS1, IP6K1, CNOT8, CRTC1, TUT7, GEN1, RBCK1, GMNC, MAK16, RBM27, CEP290, ANO7,
SESN2, INPP5F, PRELID3A, XKR9, RFC1, AHCY, ATG16L2, EXOC3, PHF6, BAD, DPH2, METTL17, ZSCAN32, ACADVL, HS1BP3, CARD8, SACK1F, INTS4, SCFD1, SHARPIN, PTCH1, EIF3I, SLC27A3, FRMD8, IARS1,
FGGY, SANBR, LENG8, NPAS1, GARRE1, FDX2, DAXX, ARHGAP12, CHLSN, ATP2B1, DYNLRB2, TMEM126A, ENTPD3, SH2D4A, NSMCE4A, MDH1, UTS2B, ZDHHC9, SFR1, SNRNP40, NOP56, CCDC136, CMTR1, SUN2, NPC1,
BAG1, PORCN, KANSL1L, BRMS1, ARL3, AKAP10, NAGPA, MSTO1, ZNF582, EIF2B2, TGIF1, RAB12, DDX39A, KIF27, DNAJC8, NAMPT, RPS19, SEC63, SPPL2A, YES1, ADAM10, PYROXD2, SMPD4, GABRE, AGPS,
DRC9, TSLIG2, ADGRE3, ADCY9, ARFGEF1, IDI1, NDUFS8, TMEM68, PRKCH, CCDC163, BUD31, ANKRA2, DEXI, GLT8D1, NBPF1, OVOL2, GLIPR1, ERGIC1, SNUPN, SRM, INKA2, ORAI1, TMEM171, PPP4R2, RNF130,
ITGB1, AFMID, PIGL, SYF2, LYPLAL1, PRSS23, NOL8, SYAP1, MPHOSPH6, ZNF225, RPL13, MRM2, SMG1, OAS2, ECH1, TIMMDC1, SERPINB8, ZNF839, CLU, FKBP5, EIF4G1, AKNA, DAB2, WDR41, WNT7A,
CFAP96, PSD3, PDE8A, PCMTD1, ARF3, TBC1D5, SSR2, H2BC4, STK24, RTF2, TMEM183A, YTHDF3, C8orf76, QSER1, TXNDC12, VAMP8, KMT5C, SLIRP, MRPS7, HADHA, EME2, DENND6B, SOX9, MKI67, EPB41L2,
EIF1B, NUDCD1, ICAM3, FBXO22, PTPRA, PIGT, ZC3H8, DEDD2, TMEM132A, UBE4B, SOCS5, AHCYL2, DAO, COX18, ZFYVE28, GFOD1, EXOSC7, COMMD9, ITGA6, ELF1, AHNAK, CLDN7, UFD1, GAB1, CORO7,
RAD52, RTN3, SAV1, SUFU, ANKRD7, CCT6A, HARBI1, RUFY2, PFN4, LSM2, TMOD3, RPS9, USP18, ZNF202, GPR137C, ZNF622, GNAT2, ZBTB21, GPS2, TPPP, ARHGEF26, PLTP, TRMT5, PARP14, RANBP10,
S100A8, REXO2, B3GNT2, GIT2, CTBP2, SNRPD1, CTSL, CDV3, ATRIP, TEAD4, FCSK, SAR1A, ABHD3, SPTY2D1, COPZ2, UBN2, HNRNPH1, VPS26C, MAPK6, COG5, TEX22, CFAP99, TUBB4B, ZNF565, TPRKB,
MMADHC, NCAPH, UBE2V2, CAPZB, EAF1, LYPLA1, METTL21A, ALDH2, ATP5IF1, CYTH2, HNRNPR, GBF1, FAM81A, MAGI3, SRGAP3, JSRP1, YTHDC2, IRS1, BCAR1, IFFO2, LRRC8C, ATXN2L, CRTC2, INHBA, THAP11,
CREB3L4, GSTO1, ADTRP, GALNT6, ZNF527, ALPK1, MSH6, SP4, IPO5, GMPPA, SEC23B, MARCHF3, ARMC5, SLC8B1, CES2, NFKB2, PDZD11, CCNE2, PCNA, ZNF280B, TAF5, DYRK1A, ATP5PF, CPSF3, AMER1,
CCDC59, ZNF74, PPP1R11, CENPA, TTBK1, TSR3, FBXO45, TNPO2, TMEM87A, ZDHHC20, ATXN1, IFNGR2, ZCCHC4, ZKSCAN5, DNLZ, UBTD1, TRAM1L1, FBXO30, ADGRG6, NHSL1, MAP3K12, ATP8A1, EPS8L2, TTC21B, LIMK1,
NECTIN1, RBMS1, RARS1, KIAA1958, ARPC1A, GTPBP2, CD274, GTF2F2, COG7, CYB561A3, SLC35E4, TAF7, DCAF12, DPP9, RIPK4, ADPRS, ODF2, LRP10, MTCH1, SUMO2, YAF2, POP4, MTLN, DGAT2, SRPK2,
PAXBP1, SLAMF9, SORL1, CTF1, NUP160, ZNF563, ZNF836, AFG3L2, RCC2, KCTD17, MLH1, ZNF766, SPEN, CARMIL1, ZNF169, BAZ2B, PUM3, ZKSCAN2, CHCHD7, ATP5MC3, HNRNPAB, MSRB1, NARS1, DIS3L, ATP6V1A,
EIF1AY, DUSP10, NRARP, TMEM129, FSD1, NUPR1, FAAP24, LEKR1, SLC35B4, DDX50, SLC36A4, MYO9A, ZC3HAV1, FKBP11, SSBP3, DMRT2, EXD3, BCKDHB, IRF3, WASHC5, MAP1S, NEU1, CDC42EP4, TOR1AIP2, VPS28,
CDC25A, STIM2, EEF2, ANKRD16, COQ6, CD82, ELP1, RIPOR1, RAD21, DERL1, PTPN14, SOX2, DCXR, LCA5, NECTIN2, PHIP, SLC26A11, AK2, FGFR1OP2, OGA, HIVEP2, DBNDD2, BSG, COMMD6, ZC3H6,
TLR5, RBM15, USP30, BTBD9, CLK1, SETD3, SLC35F5, PSMB9, TRAPPC6A, NPIPB2, FBXW11, MYO1B, TPRN, VPS11, MEGF9, TCP1, ZC3H7A, HIBCH, SECISBP2, RAD9A, SNRPE, DAAM1, VPS51, ZNF775, KIAA0753,
HDHD3, MAP3K21, SBNO2, RILP, DNM1L, RPRD2, MAFB, FASTKD3, RAP1B, SNX13, RC3H1, POLA1, KLF3, TUFT1, LYRM2, UBR7, AFAP1L2, SLC44A1, CDK5, TP53TG5, CSRP2, MYNN, CEP104, LTAP1, TLE5,
RRS1, CAPRIN2, FAM227B, CCDC61, CD55, GNPDA2, CLDN6, COP1, PHKA1, CEP131, SHC4, FAM234B, DENND1A, ZNF510, CGRRF1, DVL1, FUCA1, SNIP1, KIF13B, AKAP1, ZDHHC7, SLC43A2, SMIM10L1, RHOBTB2, IFTAP,
NUDT1, ZNF227, CTDNEP1, HSD17B8, BZW2, LPCAT1, RHOQ, ERCC6, NAT9, CDK5RAP2, MTRFR, CNEP1R1, SGSM3, GPSM3, BIRC5, MRPS30, CYB5A, ITGB4, NDUFB8, ZNF404, CLASRP, C1GALT1C1, NEK8, ZNF577, FKBP10,
EIF3M, TRIM38, LBH, USP13, CCDC157, C1orf116, NDUFS4, LRPAP1, AQR, TSGA10, MARK1, MPI, SLC25A39, CCDC120, ZFP69, C21orf91, PCGF1, FBXO34, SLC4A7, GPHRA, IER3, TOMM6, PPP3CC, TSACC, LAMTOR2,
SLC38A2, COX7A2L, CBX3, SHPRH, PCGF5, ATP5F1B, DBR1, SAMTOR, ZNF594, UBAP2, RPL36A-HNRNPH2, POLR3K, SETD1B, FA2H, EXPH5, ZFP28, TNFSF9, ZNF770, EIF2S3, MRPL30, RND3, CAAP1, SLC25A51, STMN1, CASP7,
PTCD1, NAA50, CNOT3, RBM18, MAPK14, SPNS1, THOC1, NFAT5, TRIM56, KCNK6, ACAD8, ACVR1, GFPT1, FBXO24, TRIM5, ZSCAN12, ZNF700, SEC11C, DELE1, GALE, SCO1, ANKRD28, UBE2I, SEC22C, RPS6,
PPP2CB, YTHDC1, UBAC1, PLEK2, ARHGEF19, ACTN4, SLC4A1AP, PPP1R15B, SLC25A30, ILKAP, GJB2, LEPR, GTSE1, CCDC127, WDR46, CERK, DLD, ZNF354B, HDAC8, MIEN1, AP3B1, SIPA1L3, VTI1B, ODC1, YPEL3,
CNPY4, SPIDR, SAMD4B, RAE1, HNRNPU, PGAP3, JMY, IRGQ, CASC3, DDX19B, HDGFL3, PHTF1, ZNF714, KIFC1, MPV17L2, PLD3, PLSCR3, MRPS11, CYTH3, DSN1, MESP1, ZNF429, TOM1L1, SASS6, PALS2,
TSEN54, ANKS6, COMMD3, C5orf22, CDCA7L, STK16, TRAF6, TRPC4AP, CUL2, NUDCD2, DYNC1I2, RAG1, TAF11, HAUS8, FBXO44, BUB1B, DNAAF8, NFKBIL1, COX5B, RHBDL2, IKBIP, ALG6, GNPNAT1, CA9, LPIN2,
TTC23, FHDC1, ANKRD46, METTL27, NRIP1, SPATA2, AKIRIN1, ZNF626, ZFP30, RAMAC, WDPCP, HYKK, DNPH1, TNKS2, MGRN1, SLX9, PHOSPHO2, STX18, CDK6, PRMT5, ZNF528, ZNF250, IZUMO4, QNG1, ADK,
USP6NL, SUOX, TMEM187, CZIB, ENOSF1, MT1E, OSBPL10, MDM4, ITSN1, TRIM35, GTF2H2C, SGK1, GTF2A1, FAM241A, NUTF2, CSNK2A1, SOAT1, GNL1, ALDH4A1, HSPA2, SREK1IP1, SYNJ2, NUDT8, CAVIN3, KLF8,
KLHL23, QDPR, SACK1B, ETFDH, SLC25A36, NPC2, RBL1, ZNF300, SYT5, BANP, PES1, ADAMTS3, MRPL2, RAB1A, FAM220A, UTY, ODAD1, ANTKMT, RCE1, POLD1, SMOX, FOXA2, ZNF708, ATF3, LCORL,
RHOF, ZWINT, GMCL1, TBC1D7, NHLRC3, JRKL, TOP1, AFG1L, MPHOSPH9, TECR, DNAJB1, NBL1, CCDC68, GAN, FOSB, NISCH, LTA4H, HSCB, DNAJC25-GNG10, EXOC2, NOC4L, RPP25L, PDE6D, RSU1, CCNT2,
POLDIP2, RMDN2, SIRT6, NAA60, SRSF3, TRIM37, USP11, ARHGEF39, RNF103, SPECC1L, ZNF106, PPP4C, IFT52, SIPA1L1, CYB5R4, CTTN, PCMTD2, CAMK1, NIF3L1, LBR, ZNF793, STAU1, TENT4A, NR2F2, DSTN,
ZFP69B, TIMM50, RNF13, TLCD3A, ARMH3, GSDME, ZNF354A, TRIM36, DHX29, TTC39C, RCN2, RNF10, PFDN6, PCBP4, ADAT2, ZNF205, GNL3L, UTP3, CUL4B, GAS2, KPNB1, PHB1, CCNT1, MAD2L1BP, HTT,
THSD1, CLN8, S100A13, RANBP17, CLK2, SMG7, PGBD1, DDX31, BAHCC1, MEF2A, BRD9, RPS6KL1, RWDD4, DYNLL1, TSC22D1, SPTBN2, FGFRL1, CHPF, CEP350, WWTR1, KDM6B, KLF4, CENPQ, TGFB2, SSH1,
LRIG2, UBN1, LACTB2, PSMA6, CCT5, PFN1, C19orf53, ZNF670-ZNF695, OSBPL11, PCMT1, RGS3, SYTL1, CDC42BPA, PHC2, STX16, USP48, UMPS, ZNF765, VPS4B, MARCHF5, C11orf98, RPL22, AVL9, KANSL1, ACAT1,
TBC1D23, THAP3, ZNF180, ZNF710, RTL8C, EPS15, RAB3D, SPACA6, PANK1, FAM178B, DDRGK1, CARS2, CLNS1A, ACSL1, ZBTB14, POLL, THOC6, FXR2, SOCS7, RNPS1, ALOX12B, UBXN8, OAZ2, MSMO1, HSPA9,
EDEM3, NBPF12, IFT46, PLCD4, TSEN15, PCSK9, UFC1, COMMD10, GALNT3, BMP2K, MRPL33, NHERF1, PARP6, POGK, H6PD, PHF23, VIM, ZNF784, DBF4B, ZBTB17, H2AC25, JAK2, TTK, PACC1, NDUFS1,
DDOST, NSA2, IGFBP2, TRIM44, TMEM53, MVD, SEMA5A, SPARC, CFAP20DC, RBBP8, PPP1R3E, FANCL, THADA, SBF2, ETFA, FAM53A, TAGLN2, AMN1, CEP164, ST3GAL6, C5orf63, ARHGAP5, HEBP1, BIRC6, ZNF445,
NDUFB9, FAAH2, RHOB, YKT6, SPG11, ZCCHC17, NFYA, EP400P1, ASXL1, METTL9, ERLIN2, HSBP1, SLC37A2, GTF3C1, BCAT2, HSPH1, KDELR3, IDUA, COX6C, B2M, HIRIP3, SP100, WSB2, SDCBP2, PGRMC2,
KLHL21, MYPOP, ABCB10, NICN1, CPTP, MED25, RPN1, MADCAM1, ARPC3, KIF11, MIB1, PDS5B, NUP155, ELAVL1, BOD1, ELF4, PELO, KMT2E, ALAS1, ZSCAN31, ZNF600, ANAPC5, LCA5L, RASSF3, ICA1,
KDM4D, TMEM11, ZDHHC8, THAP2, MICAL3, TMEM33, TDRD3, FOXO3, IKZF3, SPIRE1, ABHD11, SDC2, PHF19, BCOR, ALG10, TUBGCP5, C1QBP, PPA1, ABHD14B, COPS7B, TAF12, DDX52, EVI5L, ZNF691, C1orf210,
TRAJ24, SC5D, TMEM38A, MTCL1, WDR83, CEMP1, TP53BP2, MTNAP1, DHX32, SPATA4, MAZ, TRAM2, ZNF155, AACS, TTF1, PCTP, ACAD10, GALNS, LIAS, BRCA2, GTF2I, FKBP3, ALKBH1, SDHC, C17orf58,
NOC2L, NUF2, POLR2E, DYNC2LI1, THAP7, TRIM59, PRAF2, GPR176, MB21D2, ETHE1, NCK1, WDR1, TFG, MAP9, NBPF3, SMPD3, PTPN18, DLL1, RBM22, FHOD3, LRP1, MLKL, RERG, NUCB2, CCDC90B,
KAT6A, RBM38, ORC4, TM4SF1, CISD1, PRSS8, PTPMT1, TJAP1, ARMCX4, MMS22L, ZNF675, SLC2A8, MED6, EIF4G2, CAV2, GGA3, CPEB4, ALDH6A1, CABIN1, UCKL1, TXNRD2, TYK2, SHROOM3, VCPIP1, ZMYND11,
BORCS7-ASMT, VCL, PRMT2, SMARCA4, ANKUB1, ESRP2, SERINC5, TSTD3P, FOXP1, RAET1G, SNRNP25, OCRL, SMS, APBB2, DDHD2, RNF123, FBXL19, KIF14, MRPS23, NMT2, HPS3, TNRC6C, KMT5B, HNRNPM, SLC25A16,
MAN2A2, ART3, PRKCI, C1orf35, METTL22, CDC42, ALKBH5, GPX3, EPAS1, R3HCC1L, SRRM2, MCC, DDX54, MBD2, USPL1, POLG, HMOX2, MTBP, ZNF12, ANTXR2, THAP6, CCDC32, FARSA, MAP1A, GEMIN2,
SETDB2, RTF1, HYOU1, DMRTA1, TSPYL2, DCAF8, UNK, IMPACT, STAT2, FANCG, UROD, MANF, ST7, TNFRSF1A, SMDT1, DPY19L4, BCDIN3D, GPR39, DCAF17, TMEM120B, LRRC37A3, SMIM13, TBCD, ZSCAN16, CLK3,
SH3GL1, STPG1, XPC, PACSIN2, MND1, CASP3, NUP88, METTL2B, ZNF552, ZNF581, CHCHD1, TM9SF1, PPP4R1, METTL2A, TUBA4A, TFAP4, FAM107B, SEC24B, CPEB2, GLIPR1L2, NSD2, CDC26, MAN1A1, USP32, CACNB3,
HCFC2, MOGS, ZNF394, POR, DHRS4, YBX1, PRKCSH, WDR59, STK38L, YARS2, GPATCH3, ZBED2, IRF1, ABHD18, BLMH, ZSWIM6, C3orf18, ST3GAL2, NUDT7, KLHL20, SYNJ2BP, DSTYK, WASHC4, ZFAT, PEX10,
ABRAXAS1, ZHX3, FIS1, RGS9BP, TCTN2, TMEM223, TMEM245, SERINC1, B4GAT1, ARTN, NXN, EXOC4, GBA1, PVR, GABARAP, UVSSA, CDC42SE1, TULP3, TRAF1, HSPA1L, WWP2, RPL10A, ANKMY2, SLC33A2, DOCK7,
SIDT2, LACC1, GRK4, UBOX5, HOXA1, FAM193B, KCTD3, DHX9, MOCS1, CRYBG2, MAP3K4, MPZ, CGB7, ZNF473, C8orf48, FANK1, UBE3B, SELENOM, EGR3, GSTA4, ZNF133, ZNF850, ZC3H12C, HABP4, PLEKHB2,
SLC4A2, CNIH1, HIKESHI, CCDC25, THRAP3

Transcription factor: INTS12 (integrator complex subunit 12)
